Organism: Homo sapiens
Source: miEAA, GO Annotations indirect mature

microRNAs (862):
hsa-miR-5590-3p, hsa-miR-4687-3p, hsa-miR-4253, hsa-miR-3167, hsa-miR-124-3p, hsa-miR-4659b-5p, hsa-miR-6743-5p, hsa-miR-6513-5p, hsa-miR-626, hsa-miR-548ac, hsa-miR-510-5p, hsa-miR-181a-2-3p, hsa-miR-18a-3p, hsa-miR-3940-5p, hsa-miR-642b-5p, hsa-miR-633, hsa-miR-4733-5p, hsa-miR-1251-5p, hsa-miR-4653-5p, hsa-miR-182-5p, hsa-miR-3191-5p, hsa-miR-4749-5p, hsa-miR-8073, hsa-miR-4781-5p, hsa-miR-3606-5p,
hsa-miR-26a-2-3p, hsa-miR-541-5p, hsa-miR-6828-5p, hsa-miR-6729-5p, hsa-miR-4325, hsa-miR-383-5p, hsa-miR-4733-3p, hsa-miR-34b-3p, hsa-miR-7843-5p, hsa-miR-127-5p, hsa-miR-628-3p, hsa-miR-33b-5p, hsa-miR-1470, hsa-miR-4725-3p, hsa-miR-6810-5p, hsa-miR-3945, hsa-miR-4666a-5p, hsa-miR-616-5p, hsa-miR-4316, hsa-miR-4657, hsa-miR-1321, hsa-miR-1233-3p, hsa-miR-6785-5p, hsa-miR-4487, hsa-miR-762,
hsa-miR-7159-3p, hsa-miR-507, hsa-miR-5588-5p, hsa-miR-6778-3p, hsa-miR-4683, hsa-miR-1909-3p, hsa-miR-146a-3p, hsa-miR-4302, hsa-miR-3976, hsa-miR-181a-5p, hsa-miR-301a-5p, hsa-miR-6730-3p, hsa-miR-519b-5p, hsa-miR-4425, hsa-miR-5787, hsa-miR-5584-5p, hsa-miR-3127-5p, hsa-miR-6715a-3p, hsa-miR-148a-5p, hsa-miR-548c-5p, hsa-miR-4451, hsa-miR-106b-5p, hsa-miR-4767, hsa-miR-4777-5p, hsa-miR-3177-5p,
hsa-miR-873-3p, hsa-miR-3171, hsa-miR-4774-5p, hsa-miR-671-5p, hsa-miR-5590-5p, hsa-miR-4309, hsa-miR-6890-5p, hsa-miR-590-3p, hsa-miR-3938, hsa-miR-548ay-5p, hsa-miR-181c-5p, hsa-miR-6770-3p, hsa-miR-3913-5p, hsa-miR-3934-5p, hsa-miR-4676-5p, hsa-miR-3940-3p, hsa-miR-330-5p, hsa-miR-6720-5p, hsa-miR-3183, hsa-miR-657, hsa-miR-3921, hsa-miR-635, hsa-miR-6088, hsa-miR-8062, hsa-miR-4482-3p,
hsa-miR-4770, hsa-miR-4430, hsa-miR-4490, hsa-miR-4723-3p, hsa-miR-32-3p, hsa-miR-873-5p, hsa-miR-3978, hsa-miR-138-2-3p, hsa-miR-18b-3p, hsa-miR-6857-3p, hsa-miR-888-3p, hsa-miR-589-3p, hsa-miR-199a-3p, hsa-miR-137-3p, hsa-miR-190a-3p, hsa-miR-548c-3p, hsa-miR-301b-3p, hsa-miR-199b-5p, hsa-miR-5002-3p, hsa-miR-142-3p, hsa-miR-4290, hsa-miR-518a-5p, hsa-miR-4286, hsa-miR-371a-5p, hsa-miR-3199,
hsa-miR-548t-3p, hsa-miR-4284, hsa-miR-6773-3p, hsa-miR-23b-5p, hsa-miR-3652, hsa-miR-6868-5p, hsa-miR-149-3p, hsa-miR-519d-3p, hsa-miR-6133, hsa-miR-223-3p, hsa-miR-4534, hsa-miR-7113-3p, hsa-miR-17-5p, hsa-miR-5001-5p, hsa-miR-22-5p, hsa-miR-624-3p, hsa-miR-3187-5p, hsa-miR-520c-5p, hsa-miR-6855-3p, hsa-miR-548at-3p, hsa-miR-6822-3p, hsa-miR-3691-3p, hsa-miR-3663-5p, hsa-miR-301a-3p, hsa-miR-559,
hsa-miR-1200, hsa-miR-7106-5p, hsa-miR-215-5p, hsa-miR-4478, hsa-miR-4312, hsa-miR-508-5p, hsa-miR-548as-5p, hsa-miR-377-5p, hsa-miR-642a-5p, hsa-miR-377-3p, hsa-miR-4433a-3p, hsa-miR-627-3p, hsa-miR-484, hsa-miR-8065, hsa-miR-4505, hsa-miR-6074, hsa-miR-4728-5p, hsa-miR-6860, hsa-miR-548ay-3p, hsa-miR-766-3p, hsa-miR-665, hsa-miR-6515-3p, hsa-miR-4469, hsa-miR-1250-3p, hsa-miR-221-3p,
hsa-miR-26a-5p, hsa-miR-103a-3p, hsa-miR-548o-5p, hsa-miR-6891-3p, hsa-miR-6511a-5p, hsa-miR-3613-3p, hsa-miR-433-3p, hsa-miR-372-5p, hsa-miR-3671, hsa-miR-6783-5p, hsa-miR-6803-3p, hsa-miR-5699-5p, hsa-miR-1270, hsa-miR-3674, hsa-miR-1304-3p, hsa-miR-1825, hsa-miR-6754-5p, hsa-miR-6820-5p, hsa-miR-4691-5p, hsa-miR-510-3p, hsa-miR-1260b, hsa-miR-548y, hsa-miR-1343-5p, hsa-miR-4659a-3p, hsa-miR-424-5p,
hsa-miR-3133, hsa-miR-6499-3p, hsa-miR-8057, hsa-miR-3170, hsa-miR-6731-5p, hsa-miR-4492, hsa-miR-548d-5p, hsa-miR-4524b-3p, hsa-miR-410-3p, hsa-miR-29a-3p, hsa-miR-3125, hsa-miR-6873-3p, hsa-miR-367-3p, hsa-miR-1224-3p, hsa-miR-1249-5p, hsa-miR-519c-5p, hsa-miR-6763-5p, hsa-miR-4739, hsa-miR-335-3p, hsa-miR-1228-3p, hsa-miR-4280, hsa-miR-2114-5p, hsa-miR-3908, hsa-miR-4768-5p, hsa-miR-548a-3p,
hsa-miR-6132, hsa-miR-4659b-3p, hsa-miR-6833-3p, hsa-miR-940, hsa-miR-887-5p, hsa-miR-6889-3p, hsa-miR-4682, hsa-miR-8055, hsa-miR-454-3p, hsa-miR-6826-3p, hsa-miR-1225-3p, hsa-miR-204-3p, hsa-miR-6817-3p, hsa-miR-6814-5p, hsa-miR-3612, hsa-miR-647, hsa-miR-6893-5p, hsa-miR-544b, hsa-miR-5586-3p, hsa-miR-6866-3p, hsa-miR-4755-5p, hsa-miR-4667-3p, hsa-miR-2355-5p, hsa-miR-548j-5p, hsa-miR-6749-3p,
hsa-miR-5695, hsa-miR-632, hsa-miR-6832-5p, hsa-miR-4740-5p, hsa-miR-3163, hsa-miR-6797-5p, hsa-miR-7106-3p, hsa-miR-92b-3p, hsa-miR-6821-3p, hsa-miR-3681-3p, hsa-miR-6512-3p, hsa-miR-7974, hsa-miR-3161, hsa-miR-6848-3p, hsa-miR-4496, hsa-miR-4494, hsa-miR-556-5p, hsa-miR-6726-5p, hsa-miR-6883-5p, hsa-miR-548ae-5p, hsa-miR-3916, hsa-miR-515-5p, hsa-miR-4747-5p, hsa-miR-1976, hsa-miR-5690,
hsa-miR-455-3p, hsa-miR-199b-3p, hsa-miR-4282, hsa-miR-130b-5p, hsa-miR-1827, hsa-miR-501-5p, hsa-miR-3914, hsa-miR-518f-5p, hsa-miR-337-3p, hsa-miR-6795-3p, hsa-miR-2681-3p, hsa-miR-5196-5p, hsa-miR-4307, hsa-miR-1245b-5p, hsa-miR-8052, hsa-miR-511-3p, hsa-miR-4786-3p, hsa-miR-1290, hsa-miR-8082, hsa-miR-526a-5p, hsa-miR-5588-3p, hsa-miR-4508, hsa-miR-24-3p, hsa-miR-3064-3p, hsa-miR-143-3p,
hsa-miR-744-3p, hsa-miR-4766-5p, hsa-miR-6516-5p, hsa-miR-644a, hsa-let-7b-5p, hsa-miR-759, hsa-miR-4313, hsa-miR-505-5p, hsa-miR-543, hsa-miR-30d-5p, hsa-miR-4441, hsa-miR-7110-3p, hsa-miR-876-5p, hsa-miR-4659a-5p, hsa-miR-619-5p, hsa-miR-203b-3p, hsa-miR-6769b-3p, hsa-miR-4762-5p, hsa-miR-548w, hsa-miR-513c-3p, hsa-miR-455-5p, hsa-miR-4426, hsa-miR-3620-3p, hsa-miR-4756-5p, hsa-miR-29a-5p,
hsa-miR-568, hsa-miR-877-3p, hsa-miR-577, hsa-miR-5100, hsa-miR-1207-5p, hsa-miR-452-3p, hsa-miR-6720-3p, hsa-miR-4775, hsa-miR-4641, hsa-miR-943, hsa-miR-7158-3p, hsa-miR-1289, hsa-miR-488-5p, hsa-miR-548aa, hsa-miR-4509, hsa-miR-6838-5p, hsa-miR-5092, hsa-miR-362-3p, hsa-miR-7151-3p, hsa-miR-365a-3p, hsa-miR-6883-3p, hsa-miR-339-5p, hsa-miR-3924, hsa-miR-379-5p, hsa-miR-212-5p,
hsa-miR-939-5p, hsa-miR-576-3p, hsa-miR-625-5p, hsa-miR-548au-5p, hsa-miR-561-5p, hsa-miR-9-5p, hsa-miR-4650-3p, hsa-miR-612, hsa-miR-141-5p, hsa-miR-889-3p, hsa-miR-450a-2-3p, hsa-miR-19b-3p, hsa-miR-4283, hsa-miR-6791-5p, hsa-miR-4662b, hsa-miR-548a-5p, hsa-miR-2116-5p, hsa-miR-181b-5p, hsa-miR-3127-3p, hsa-miR-7845-5p, hsa-miR-1247-3p, hsa-miR-196b-3p, hsa-miR-1234-3p, hsa-miR-192-3p, hsa-miR-4646-5p,
hsa-miR-26a-1-3p, hsa-miR-4632-5p, hsa-miR-147a, hsa-miR-4763-3p, hsa-miR-607, hsa-miR-4734, hsa-miR-216a-3p, hsa-miR-153-5p, hsa-miR-6127, hsa-miR-4436b-5p, hsa-miR-374b-5p, hsa-miR-6780b-5p, hsa-miR-3529-5p, hsa-miR-3665, hsa-miR-4731-5p, hsa-miR-15a-5p, hsa-miR-4731-3p, hsa-miR-218-1-3p, hsa-miR-548ap-5p, hsa-miR-6769a-3p, hsa-miR-6777-3p, hsa-miR-2277-3p, hsa-miR-548ar-5p, hsa-miR-21-5p, hsa-miR-10a-5p,
hsa-miR-593-5p, hsa-miR-6500-3p, hsa-miR-4489, hsa-miR-30b-5p, hsa-miR-4744, hsa-miR-92a-3p, hsa-miR-4644, hsa-miR-557, hsa-miR-3672, hsa-miR-6722-3p, hsa-miR-6768-3p, hsa-miR-3942-3p, hsa-miR-615-3p, hsa-miR-4474-5p, hsa-miR-140-3p, hsa-miR-365a-5p, hsa-miR-34c-5p, hsa-miR-3667-3p, hsa-miR-33a-5p, hsa-miR-6819-3p, hsa-miR-6795-5p, hsa-miR-3150b-3p, hsa-miR-4780, hsa-miR-6514-5p, hsa-miR-204-5p,
hsa-miR-4436b-3p, hsa-let-7e-5p, hsa-miR-6085, hsa-miR-96-3p, hsa-miR-195-5p, hsa-miR-497-5p, hsa-miR-6793-3p, hsa-miR-4749-3p, hsa-miR-6829-3p, hsa-miR-6884-5p, hsa-miR-6857-5p, hsa-miR-4671-3p, hsa-miR-6735-5p, hsa-miR-4446-5p, hsa-miR-4270, hsa-miR-764, hsa-miR-4704-3p, hsa-miR-874-3p, hsa-miR-504-3p, hsa-miR-298, hsa-miR-7-5p, hsa-miR-500a-5p, hsa-miR-4647, hsa-miR-4314, hsa-miR-5008-5p,
hsa-miR-192-5p, hsa-miR-32-5p, hsa-miR-514a-5p, hsa-miR-5692c, hsa-miR-196b-5p, hsa-miR-6847-5p, hsa-miR-520h, hsa-miR-3929, hsa-miR-374a-5p, hsa-miR-3188, hsa-miR-6876-3p, hsa-miR-3192-5p, hsa-miR-548ad-5p, hsa-miR-6835-3p, hsa-miR-6843-3p, hsa-miR-4261, hsa-miR-3136-5p, hsa-miR-6806-5p, hsa-miR-340-5p, hsa-miR-548au-3p, hsa-miR-3135a, hsa-miR-301b-5p, hsa-miR-548u, hsa-miR-650, hsa-miR-7977,
hsa-miR-378a-5p, hsa-miR-19a-3p, hsa-miR-8067, hsa-miR-8085, hsa-miR-4643, hsa-miR-5684, hsa-miR-513a-3p, hsa-miR-548bb-5p, hsa-miR-6768-5p, hsa-miR-548am-5p, hsa-miR-188-5p, hsa-miR-548e-3p, hsa-miR-651-3p, hsa-miR-2110, hsa-miR-548ab, hsa-miR-33a-3p, hsa-miR-500b-3p, hsa-miR-6789-5p, hsa-miR-5582-3p, hsa-miR-7847-3p, hsa-miR-6841-5p, hsa-miR-3692-5p, hsa-miR-4699-3p, hsa-miR-4306, hsa-miR-6090,
hsa-miR-4295, hsa-miR-1226-3p, hsa-miR-4498, hsa-miR-373-5p, hsa-miR-5693, hsa-miR-466, hsa-miR-504-5p, hsa-miR-20b-5p, hsa-miR-30c-5p, hsa-miR-3194-5p, hsa-miR-1-3p, hsa-miR-7160-5p, hsa-miR-197-3p, hsa-miR-216b-5p, hsa-miR-369-3p, hsa-miR-324-3p, hsa-miR-6516-3p, hsa-miR-346, hsa-miR-185-5p, hsa-miR-6791-3p, hsa-miR-6504-3p, hsa-miR-4300, hsa-miR-130b-3p, hsa-miR-3162-3p, hsa-miR-3128,
hsa-miR-5192, hsa-miR-6506-5p, hsa-miR-365b-3p, hsa-miR-6752-3p, hsa-miR-4747-3p, hsa-miR-128-3p, hsa-miR-548h-3p, hsa-miR-93-5p, hsa-miR-4668-3p, hsa-miR-3975, hsa-miR-8485, hsa-miR-6825-5p, hsa-miR-34a-5p, hsa-miR-6771-3p, hsa-miR-6746-5p, hsa-miR-939-3p, hsa-miR-4761-5p, hsa-miR-30e-5p, hsa-miR-6880-3p, hsa-miR-6778-5p, hsa-miR-6890-3p, hsa-miR-4787-5p, hsa-miR-548as-3p, hsa-miR-6731-3p, hsa-miR-8087,
hsa-miR-6879-3p, hsa-miR-518e-5p, hsa-miR-365b-5p, hsa-miR-4475, hsa-miR-4706, hsa-miR-3918, hsa-miR-6855-5p, hsa-miR-375-3p, hsa-miR-183-5p, hsa-miR-4753-5p, hsa-miR-3159, hsa-miR-6756-3p, hsa-miR-6071, hsa-miR-6859-5p, hsa-miR-4423-3p, hsa-miR-6129, hsa-miR-6499-5p, hsa-miR-4495, hsa-miR-6839-3p, hsa-miR-767-3p, hsa-miR-4524a-3p, hsa-miR-532-3p, hsa-miR-6792-3p, hsa-miR-1910-3p, hsa-miR-4486,
hsa-miR-1231, hsa-miR-6741-3p, hsa-miR-920, hsa-miR-200c-3p, hsa-miR-223-5p, hsa-let-7c-5p, hsa-miR-324-5p, hsa-miR-5699-3p, hsa-miR-3664-3p, hsa-miR-3135b, hsa-miR-4755-3p, hsa-miR-6774-5p, hsa-miR-6887-3p, hsa-miR-3925-5p, hsa-miR-3150a-3p, hsa-miR-3622b-5p, hsa-miR-1277-5p, hsa-miR-6808-5p, hsa-miR-4464, hsa-miR-6877-3p, hsa-miR-938, hsa-miR-495-5p, hsa-miR-4526, hsa-miR-4716-5p, hsa-miR-363-3p,
hsa-miR-1292-3p, hsa-miR-4772-3p, hsa-miR-1305, hsa-miR-6771-5p, hsa-miR-6747-3p, hsa-miR-4799-3p, hsa-miR-520g-3p, hsa-miR-30a-5p, hsa-miR-640, hsa-miR-335-5p, hsa-miR-5197-5p, hsa-miR-4421, hsa-miR-4753-3p, hsa-miR-519e-5p, hsa-miR-4324, hsa-miR-1281, hsa-miR-8079, hsa-miR-5582-5p, hsa-miR-181d-5p, hsa-miR-3606-3p, hsa-miR-4499, hsa-miR-760, hsa-miR-1245a, hsa-miR-7515, hsa-miR-199a-5p,
hsa-miR-200b-3p, hsa-miR-623, hsa-miR-6849-3p, hsa-miR-6879-5p, hsa-miR-5591-5p, hsa-miR-6072, hsa-miR-100-5p, hsa-miR-548ap-3p, hsa-miR-4668-5p, hsa-miR-744-5p, hsa-miR-4799-5p, hsa-miR-3614-5p, hsa-miR-518d-5p, hsa-miR-6508-5p, hsa-miR-208b-3p, hsa-miR-7703, hsa-miR-23a-5p, hsa-miR-203a-5p, hsa-miR-517-5p, hsa-miR-4438, hsa-miR-329-3p, hsa-miR-3666, hsa-miR-302a-5p, hsa-miR-512-3p, hsa-let-7c-3p,
hsa-miR-9-3p, hsa-miR-326, hsa-miR-3202, hsa-miR-4271, hsa-miR-151b, hsa-miR-5189-5p, hsa-miR-2467-3p, hsa-miR-93-3p, hsa-miR-599, hsa-miR-548d-3p, hsa-miR-4677-5p, hsa-miR-151a-5p, hsa-miR-26b-5p, hsa-miR-1227-3p, hsa-miR-15b-5p, hsa-miR-3622a-5p, hsa-miR-1285-3p, hsa-miR-6801-5p, hsa-miR-1285-5p, hsa-miR-136-5p, hsa-miR-6888-5p, hsa-miR-601, hsa-miR-208a-3p, hsa-miR-3157-3p, hsa-miR-1913,
hsa-miR-6836-5p, hsa-miR-658, hsa-miR-4784, hsa-miR-6721-5p, hsa-miR-5006-3p, hsa-miR-3148, hsa-miR-186-3p, hsa-miR-519d-5p, hsa-miR-6131, hsa-miR-4695-5p, hsa-miR-6124, hsa-miR-548ar-3p, hsa-miR-122-5p, hsa-miR-1260a, hsa-miR-605-5p, hsa-miR-10b-5p, hsa-miR-20a-5p, hsa-miR-6874-3p, hsa-miR-142-5p, hsa-miR-5010-3p, hsa-miR-6760-5p, hsa-miR-548b-5p, hsa-miR-3166, hsa-miR-130a-3p, hsa-miR-3147,
hsa-miR-423-3p, hsa-miR-4292, hsa-miR-4423-5p, hsa-miR-148b-5p, hsa-miR-6884-3p, hsa-miR-3122, hsa-miR-4793-3p, hsa-miR-125a-3p, hsa-miR-193b-5p, hsa-miR-6734-3p, hsa-miR-4252, hsa-miR-4649-5p, hsa-miR-450a-1-3p, hsa-miR-6824-5p, hsa-miR-196a-3p, hsa-miR-383-3p, hsa-miR-6130, hsa-miR-6830-5p, hsa-miR-4256, hsa-miR-320a-3p, hsa-miR-6083, hsa-miR-3198, hsa-miR-548ak, hsa-miR-2113, hsa-miR-4801,
hsa-miR-7107-5p, hsa-miR-4688, hsa-miR-6077, hsa-miR-8068, hsa-miR-7161-5p, hsa-miR-6509-3p, hsa-miR-548h-5p, hsa-miR-367-5p, hsa-miR-221-5p, hsa-miR-6089, hsa-miR-4789-3p, hsa-miR-6501-5p, hsa-miR-4653-3p, hsa-miR-129-5p, hsa-miR-6864-3p, hsa-miR-548i, hsa-miR-4507, hsa-miR-5681a, hsa-miR-320b, hsa-let-7f-5p, hsa-miR-4294, hsa-miR-27b-5p, hsa-miR-4470, hsa-miR-4491, hsa-miR-25-3p,
hsa-miR-575, hsa-miR-20b-3p, hsa-miR-370-3p, hsa-miR-769-5p, hsa-miR-133a-3p, hsa-miR-4278, hsa-miR-6828-3p, hsa-miR-874-5p, hsa-miR-4510, hsa-miR-6505-3p, hsa-miR-449b-5p, hsa-miR-196a-5p, hsa-miR-8084, hsa-miR-6842-3p, hsa-miR-6776-3p, hsa-miR-4439, hsa-miR-486-3p, hsa-miR-6893-3p, hsa-miR-150-5p, hsa-miR-205-3p, hsa-miR-4748, hsa-miR-31-5p, hsa-miR-6813-5p, hsa-miR-5087, hsa-miR-3661,
hsa-miR-548f-3p, hsa-miR-5692b, hsa-miR-6790-3p, hsa-miR-4789-5p, hsa-miR-4708-5p, hsa-miR-4467, hsa-miR-6809-3p, hsa-miR-661, hsa-miR-6875-3p, hsa-miR-3922-5p, hsa-miR-4310, hsa-miR-519a-5p, hsa-miR-5580-3p, hsa-miR-494-3p, hsa-miR-6787-3p, hsa-miR-5088-5p, hsa-miR-6086, hsa-miR-548az-3p, hsa-miR-451a, hsa-miR-382-5p, hsa-miR-548bb-3p, hsa-miR-211-5p, hsa-miR-3660, hsa-miR-216b-3p, hsa-miR-3175,
hsa-miR-527, hsa-miR-423-5p, hsa-miR-4797-5p, hsa-miR-3142, hsa-miR-4720-5p, hsa-miR-3185, hsa-miR-4735-5p, hsa-miR-6836-3p, hsa-miR-429, hsa-miR-325, hsa-let-7a-5p, hsa-miR-645, hsa-miR-631, hsa-miR-4485-5p, hsa-miR-921, hsa-miR-6780b-3p, hsa-miR-522-5p, hsa-miR-548aq-5p, hsa-miR-7157-5p, hsa-miR-620, hsa-miR-371b-5p, hsa-miR-4722-5p, hsa-miR-3129-5p, hsa-miR-4732-5p, hsa-miR-4776-3p,
hsa-miR-6807-5p, hsa-miR-6851-3p, hsa-miR-485-5p, hsa-miR-6862-5p, hsa-miR-4672, hsa-miR-548z, hsa-miR-4649-3p, hsa-miR-523-5p, hsa-miR-412-3p, hsa-miR-185-3p, hsa-miR-106a-3p, hsa-miR-5011-5p, hsa-miR-218-5p, hsa-miR-4768-3p, hsa-miR-1324, hsa-miR-4262, hsa-miR-944, hsa-miR-4433b-5p, hsa-miR-4257, hsa-miR-935, hsa-miR-449a, hsa-miR-6886-3p, hsa-miR-6827-5p, hsa-miR-451b, hsa-miR-6887-5p,
hsa-miR-5000-5p, hsa-miR-3911, hsa-miR-3941, hsa-miR-202-5p, hsa-miR-4462, hsa-miR-186-5p, hsa-miR-2467-5p, hsa-miR-29b-2-5p, hsa-miR-3186-3p, hsa-miR-4513, hsa-miR-16-5p, hsa-miR-4288

microRNA set: calcium ion transmembrane transport (GO:0070588)
